# mild variant of maple syrup urine disease

Organism: Rattus norvegicus
Source: Rat Genome Database disease ontology annotations
Evidence codes: ISO sequence orthology; ISS sequence or structural similarity

A maple syrup urine disease characterized by increased plasma levels of branched-chain amino acids (BCAA) apparent at birth that has material basis in homozygous mutation in the PPM1K gene on chromosome 4q22.

Genes annotated directly (2):
- Bckdk (branched chain ketoacid dehydrogenase kinase): ISO from ClinVar PMID:25741868
- Ppm1k (protein phosphatase, Mg2+/Mn2+ dependent, 1K): ISO from OMIM; ISO from ClinVar PMID:17576681; ISS from MouseDO

Identifier: DOID:0061205
Synonyms: maple syrup urine disease, mild variant; PPM1K-RELATED CONDITION
Parent terms: is a autosomal recessive disease; is a maple syrup urine disease
